Organism: Homo sapiens
Source: Enrichr library Rummagene transcription factors
Set type: gene sets mined from supplementary tables of open-access papers
Resource: https://rummagene.com/

Genes (171):
HES2, KLHL29, MB, CERS4, PLA2R1, CGNL1, LHPP, BOK, FXYD3, EPN2, MFGE8, JPT1, CTSC, AGFG1, MAGI2, SULT2B1, TNIK, DCPS, PDE6D, MT2A, BHLHE41, TSPAN3, EFHD1, PPP1R14B, PIEZO2,
ID1, COL12A1, IVNS1ABP, GNPTAB, SFRP1, FGFR3, TCEAL9, LFNG, CTF1, PYHIN1, GJB3, OLFML1, BLTP1, ATP7B, IGFBP3, FRY, AKAP12, PHYHD1, COL5A2, FAM110B, RUBCNL, NUS1, RHOC, KNSTRN, LCP1,
CBX6, THBS1, PAGR1, FAM174B, EHF, EDEM2, SLC25A43, CNR2, DHRS3, SLC2A14, SLC37A4, FAM234B, RBPMS, FBN2, NPPB, RAPGEF2, FN1, P2RY6, WNT3A, NUAK2, DYNC1LI2, GATM, SLC37A1, LOXL2, PGM2L1,
DNAAF5, TP53I11, ST6GAL1, USP44, TDRD9, CDK14, ITGB2, APOO, RABL6, LRP11, INHA, ARHGEF4, TMEM205, ARL2BP, FOXA1, PPARG, GALNT13, UBR7, ADGRF5, UQCC2, FNDC3A, RAP1GAP, ASF1B, SPINK2, MT1X,
ELOVL1, BMP7, PRODH, RPUSD3, FRAS1, RAB3D, FAT3, PCDH1, FAM241A, ASIC1, SCFD2, PAM, ADTRP, DYNC2H1, HDDC2, ZBTB7C, TMEM130, PRSS27, SERPINF1, TINCR, STRADB, MAP1B, S100A6, PLK2, LRCH2,
SLC2A3, GPR176, ST3GAL1, CRIM1, RNF19A, TGFBR3, WNT7B, PRR15L, POGK, EID1, RBMS3, ID3, BLNK, TULP3, FOXB1, SLIT2, ARRB1, SLC4A2, CCDC92, BIN2, VILL, CLDN11, SLC38A4, COL3A1, ADAMTS1,
GCNT1, CYP1B1, B4GALT6, ST6GALNAC2, GFRA1, DLL3, MPI, SLC27A6, SHB, PADI2, TBX6, GJA5, MMP12, MNDA, ARHGAP29, PROSER1, SCN9A, MROH6, LRP1, TEAD3, CLIC3

Set: PMC7281309-mmc16.xlsx-Supplementary Table 14-Supplementary Table 14 Differentially Expressed Genes In H1819 After Knockdown Of FOXA1 FOXA1
Study: PMC7281309
